# Silver-Russell Syndrome 5

Organism: Rattus norvegicus
Source: Rat Genome Database disease ontology annotations
Evidence codes: ISO sequence orthology

Silver-Russell syndrome caused by heterozygous mutation in the HMGA2 gene on chromosome 12q14.

Genes annotated directly (1):
- Hmga2 (high mobility group AT-hook 2): ISO from OMIM; ISO from ClinVar PMID:25741868

Identifier: DOID:9007453
Synonyms: Silver-Russell 5; SRS5
Parent terms: is a Silver-Russell syndrome
